phagocytic vesicle membrane (GO:0030670)
Mus musculus, miEAA, GO Annotations indirect mature

microRNAs (55):
- mmu-miR-105
- mmu-miR-1195
- mmu-miR-122-5p
- mmu-miR-126a-5p
- mmu-miR-145a-5p
- mmu-miR-148a-3p
- mmu-miR-148b-3p
- mmu-miR-150-5p
- mmu-miR-152-3p
- mmu-miR-181a-5p
- mmu-miR-181b-5p
- mmu-miR-181c-5p
- mmu-miR-181d-5p
- mmu-miR-1904
- mmu-miR-1960
- mmu-miR-27a-3p
- mmu-miR-291a-3p
- mmu-miR-294-3p
- mmu-miR-295-3p
- mmu-miR-298-5p
- mmu-miR-302a-3p
- mmu-miR-302b-3p
- mmu-miR-302d-3p
- mmu-miR-3058-5p
- mmu-miR-3082-5p
- mmu-miR-3089-5p
- mmu-miR-3097-3p
- mmu-miR-3110-5p
- mmu-miR-324-3p
- mmu-miR-329-3p
- mmu-miR-340-5p
- mmu-miR-3473c
- mmu-miR-3473d
- mmu-miR-3474
- mmu-miR-362-3p
- mmu-miR-362-5p
- mmu-miR-378a-3p
- mmu-miR-448-5p
- mmu-miR-466b-5p
- mmu-miR-466c-5p
- mmu-miR-466o-5p
- mmu-miR-509-5p
- mmu-miR-511-3p
- mmu-miR-5125
- mmu-miR-5127
- mmu-miR-544-3p
- mmu-miR-568
- mmu-miR-665-3p
- mmu-miR-674-5p
- mmu-miR-709
- mmu-miR-717
- mmu-miR-759
- mmu-miR-804
- mmu-miR-876-5p
- mmu-miR-9-5p
